Laterality defects dominant
Homo sapiens, Enrichr library Rare Diseases GeneRIF ARCHS4 Predictions

Set type: genes associated with a disease
Resource: https://www.ncbi.nlm.nih.gov/gene/about-generif

Genes (200):
ADGRB2, ADGRG1, ADGRL1, AGAP1, AKAP6, ANKRD13B, APBA2, APBB1, APC2, APLP1, ARHGAP33, ARHGEF17, ARHGEF4, ARNT2, ATCAY, ATP1B2, ATP9A, AUTS2, B3GAT1, B4GALNT4, BAALC, BASP1, BMERB1, BRSK1, BRSK2,
C14orf132, CACNG7, CADM3, CADM4, CCDC184, CELF3, CELF5, CELSR2, CERS1, CLIP2, CLIP3, CNIH2, CNTFR, CORO2B, CRIP2, CRMP1, CTIF, CTNNA2, CTNND2, CTXN1, DBN1, DCHS1, DCLK1, DCLK2, DDAH2,
DDR1, DENND6B, DNAAF9, DNER, DPYSL3, DPYSL4, DPYSL5, DTNA, DTX3, EFS, ELAVL3, ELAVL4, ENO2, EPB41L1, FAM131B, FAM187A, FEZ1, FMN2, FNBP1L, FXYD6, FZD3, GAP43, GDAP1L1, GDI1, GNAO1,
GNG3, GPC2, GPRC5B, GPRIN1, GRIK5, GTF2IP1, HSPA12A, IGFBPL1, IGLON5, INA, ISLR2, KCNQ2, KIF1A, KIF1B, KIF3A, KIF3C, KIF5C, KLC1, KLHDC8A, KNDC1, L1CAM, LHX5, MAGED4B, MAP1B, MAP2,
MAP6, MAPK10, MAPK8IP1, MAPK8IP2, MAPRE3, MAPT, MARCKSL1, MAST1, MEGF8, MEIS3, MSANTD3-TMEFF1, MTSS2, MVB12B, MYEF2, MYT1, NACAD, NAV1, NCAM1, NDFIP1, NDN, NDRG4, NEFM, NFASC, NGRN, NKAIN1,
NKAIN4, NLGN2, NMNAT2, NOVA1, NRCAM, NREP, NRXN2, NSG2, NYAP1, OLFM1, OLFM2, PAK3, PALM, PCBP4, PCDHGC3, PCSK1N, PDZD4, PHF21B, PHLDB1, PNMA1, POU3F3, PRR36, PRRT2, PSD2, PTPRS,
RAB3A, RAB6B, RBFOX2, RCN2, REEP2, RGMA, RIMS3, RND2, RP3-403A15.5, RTL8C, RTN1, RUFY3, SAMD14, SBK1, SCD5, SCRT1, SDC3, SEPTIN3, SEZ6L2, SHC2, SLC17A6, SLC22A17, SLIT1, SMARCD3, SRCIN1,
SRGAP3, SRRM3, SSBP3, STMN2, STMN3, STMN4, STOX2, SV2A, SYT11, TAGLN3, TENM4, TMEM59L, TSPAN11, TTC9B, TUBA1A, TUBB2A, TUBB2B, TUBB3, TUSC3, UCHL1, VANGL2, ZFHX4, ZNF423, ZNF428, ZSCAN18
